Organism: Homo sapiens
Source: Harmonizome dataset TargetScan Predicted Conserved microRNA Targets
Set type: microRNA
Association: target gene-microRNA associations predicted using conserved miRNA seed sequences
Measurement: association by computational motif search

Genes (954):
GORAB, RGMA, FAT1, PA2G4, ZBTB39, PRDM4, NUP98, GRIK2, DOCK9, DIS3L2, YBX1, PLAGL2, RSRC1, GNA11, HPSE, THAP11, PCDH20, ZBTB22, MSR1, USP1, SIAH2, DNAL4, PCDH11Y, LOXL1, RSBN1,
SSR1, SOST, PSD3, GCFC2, UBE2H, SGCZ, CSNK2B, RTN1, AGPAT1, AGPAT3, BAG3, CELSR2, UBE2D1, ERP44, SLC71A2, ING3, ERBIN, GLG1, DMD, LRRN1, MSI1, ZNF189, HDGFL2, BCL9L, NCBP1,
HNRNPC, TMEM131, ELAVL1, HSPE1-MOB4, CYTH1, MBTD1, SPAST, MOB4, VAV2, GOLM2, WEE2, DNMT3B, USP16, TTYH2, CRY1, SBK1, SETBP1, MYLK, USP24, WWTR1, SEMA6D, IRX2, DPYSL2, TNFAIP2, TUT7,
RGS7BP, CCZ1B, DDX5, YWHAZ, TRIM28, EDIL3, RBM4, FYTTD1, LRFN3, SRRM2, RBM17, JUP, RBM14-RBM4, JPT1, STXBP4, TOP2B, DGCR2, ZCCHC14, CARF, EVA1A, DOCK10, TMEM128, CD47, STAT3, LMNA,
TTC28, ZNF207, EIF4H, KDM7A, DCP1A, DDX6, GRAMD2B, INTS13, PXDN, MYEF2, NCAPG, CCND2, DCAF10, RIMKLA, ADISSP, MTMR1, SERP1, GRIA2, MAB21L1, FAM222B, CCDC68, BACH2, PITPNM3, TAMALIN, FAM168A,
UNC5D, SRSF7, STRIP1, CCNYL1, PRUNE2, SLC18A2, PACSIN2, SUPT16H, CYLD, GRIN3A, MARCHF4, ATP1A1, MAFB, NUMA1, POU3F1, MTCL2, CCAR2, CCSAP, HUWE1, RSKR, WAPL, LMNB2, DNAJB11, RABEP1, XPR1,
CDC42BPB, STX16, PELI2, CNTRL, DCUN1D4, RUBCNL, SDK1, TADA3, RAB11B, GRIA1, ATP13A3, GOLGA1, FCRLB, ANKRD28, ZCCHC8, SHANK3, AMPH, RBMS2, FOXD3, LAMTOR1, ARX, BMPR1A, BTRC, MUS81, EIF4G2,
MEX3C, JUND, CDK5R1, SMARCC1, ITPRIPL2, TRA2B, ARID3A, PUM1, HNRNPD, NEDD9, MACROD2, CD63, OTX2, PFN1, PPP2R1A, MORF4L2, EFNB2, VASN, MARCKSL1, EMP2, PPM1G, CDKN1B, SLC30A9, ABI2, IER5,
AEBP2, NUCLEOLIN, SCYL2, SIPA1L3, PRRC2B, INO80D, SH3BP4, MLLT1, YBX3, EFEMP1, SLC38A1, SORCS1, BCL2L11, SAP130, SPIN1, KCNJ18, CISD3, PSMD12, UBL3, USP2, ISL1, ABHD10, TBX3, ARF1, M6PR,
SCARB2, FMNL2, EHMT1, PLXNA2, CEBPA, EPB41L4B, BCR, RBBP4, CPEB2, EXTL3, PITPNB, KMT5B, USP37, TCF7L2, LEPROTL1, SIRAL1, CEP57, C2orf69, ELAVL2, BLOC1S2, RBMS3, CLINT1, RNF44, TCF3, RMND5A,
RNFT2, HAS3, TMEM97, INPP5K, TSPAN18, CAB39, CBFA2T2, KRAS, PPP3R1, MED1, CARMIL1, EPHB2, PAPOLG, EHF, SLC7A14, PLPPR5, PEG3, TNRC6B, SGK1, SLC22A23, NHLH2, RAD51, ARHGAP42, CLDN18, CMTM6,
OTUB1, EIF4B, TSPAN3, JAG1, CELSR1, SOX4, WNT4, LLGL1, RICTOR, FGD1, MAPRE1, ZC3H12B, PPP1R14B, HNRNPA3, TMCC1, NTN4, CDH2, MARK1, COL4A5, SLC6A6, GPR3, BDNF, NAT14, EYA3, PRKAA1,
TRIM9, SYT6, TSPAN31, PDS5A, DYRK2, FGF8, CRLS1, GPR85, CDC42BPA, KDM4A, PCBP1, FOSL2, KLF3, USP13, GGCX, ARID1A, CRACD, FIGNL2, NFIA, VEGFA, STIM2, CS, PCDH10, CNPPD1, GPR173,
TMEM63B, PCDH9, VASH2, CAMTA1, GABRA4, NCAPD2, WWC3, OXSR1, FKBP1A, CHST1, MIER1, CNOT8, KCNJ12, TSLIG3A, RFX1, PUS7, DCAF8, OCIAD1, EFNB1, RBM22, NRIP1, ASF1B, SETD7, ZNF512B, ZFAND5,
MB21D2, KANSL1, U2SURP, LZTS1, PPP1R7, COL1A1, CHD6, CXCL12, GABBR2, CARTPT, KDM6B, RBBP5, ANO8, RNF38, PER3, ZNF609, CRAMP1, IGFBP3, PDXDC1, DENND5B, MATR3, ARK2N, PIM1, TLE3, N4BP2L2,
RAP1GDS1, CPEB4, CNOT7, AMFR, NR2F2, PLXNA4, MTA2, SLC25A44, UBAC2, RBM14, TGFBR3, CDKN2D, C2CD2, ARHGEF6, NSFL1C, ZMYND11, BBS5, DDX3X, FSTL4, MFAP2, ARFGEF3, MAP3K3, DACT1, HOXC13, RAF1,
TOR1AIP1, INTS3, PLEKHB2, DNMT1, PITPNM2, NECTIN4, TAF4, COG3, STK38L, DCBLD2, TTC14, NEO1, PDE10A, HMGB1, ZNF395, ZNF516, ZNF365, LLGL2, DYRK1A, CNPY2, RHOBTB3, R3HDM2, PPP2R2D, PPP1R16B, ALMS1,
FAM76A, FAM107B, MARCHF5, B3GAT1, IGF2BP2, PRMT1, SEMA4D, UPF1, TET2, TBC1D22B, MGA, PDIK1L, ATXN7L3, DNAJB1, CASP6, ERBB3, ZNF740, EMSY, KIAA2013, SCAI, EEF1A1, SCAF8, CYP26B1, LRCH1, STK24,
BSDC1, GRK2, KPNA6, IKZF2, PPP4C, CREBBP, SAMD4B, KMT2D, TSPAN9, NOTCH1, RBM20, ZMYND8, CDH4, GLYR1, SLC2A1, LRP2, HDGFL3, RNF6, TMEM64, DNAJC11, SHISAL1, REV1, KLHL15, LPGAT1, KCMF1,
CBX3, MRPL49, SCAF4, PRC1, TAOK1, ARCN1, C1QL2, MED12, BTG2, ZNF469, TCF7L1, GEM, NSMCE4A, PPP1R1A, PIK3R1, PTBP1, CDH10, ARHGAP39, DMRTB1, CSMD1, GIGYF1, RBFOX2, PSMA2, ZMYM2, USP25,
PPFIA1, HAPLN3, ST8SIA3, DCAF12, PUM2, KMT5A, TENM2, H1-0, NACC2, DUS4L, RAB27B, SLC23A2, PDZD4, SNRPD1, DLG4, H3-3A, BTG3, IL6R, GATA2, TOMM70, IPO8, ZBTB7C, LIFR, EEIG1, GRM4,
ACSL4, RALY, ATP11A, NWD2, VTI1A, CHRM1, SMC5, B3GALNT2, SLC35A3, RBM27, ERBB2, USP7, GRB2, DBI, RIMBP2, CCNA2, JARID2, FUBP1, NSD2, TIAM1, MIMS2, KCTD16, ANKRD13C, HDGF, OTUD3,
PGR, DNAJB5, SHC3, RAB35, AMBRA1, RPS6KA3, TMEM106C, TSC1, TRERF1, PPP4R3A, PROSER1, KLF12, RAB1B, MLH3, ZNF436, PTPN14, KMT2C, MGRN1, HMGXB4, SMARCD1, ADGRA2, FGFR3, PHF23, METAP1, DACH1,
HERPUD2, MED13, NETO1, GNG12, PIK3R3, RBM26, HAND1, KIAA0408, SYT1, SPPL3, SAR1B, TBL1X, MKRN3, COQ10A, AFF3, HNRNPDL, IP6K1, BICD2, NEGR1, SLC35D1, NFYA, FYRD1, GRIN2D, KDM2A, ACSL3,
IL11, DNAAF9, CLUH, SOBP, TENM1, NKAIN1, NUFIP2, HDAC3, ALKBH5, MARK4, PTMS, TOX3, HIP1, GRIA4, MAF, WDR37, CIZ1, CTDP1, PPARD, SSU72, CNEP1R1, PANK4, SSH2, DDA1, HBEGF,
TBP, ZZEF1, XYLT1, MRS2, ACVR2A, MARCHF6, METTL9, IFRD1, EGR3, FBXO11, TMEM33, PTPRE, MAPK6, NKX2-1, HCFC1, PTBP3, RBPJ, ZBTB46, ABLIM2, NFAT5, RAC1, RBM33, SSR3, ADGRB3, SINHCAF,
ZFY, LSM8, KHSRP, PCSK2, HOXA3, ZNF384, ARL6IP6, MRGBP, TBC1D2B, YPEL1, PKN1, NCOR1, CNNM2, STRN3, MTMR12, RUNX3, GPD2, RARA, ZMYM3, APH1A, UBXN4, SOWAHA, MICAL3, ZFYVE16, PAPPA,
PCMTD1, SLF2, NRAS, SIDT2, MAP2K4, PAG1, SNX9, FBXO21, PTBP2, ANO4, ZBTB8B, TESC, INSYN2A, ARL8A, PTPRJ, TLNRD1, SNCA, ARMC8, TXNDC15, SLC35C1, BRINP3, RCAN2, CELF2, SETD1B, CPNE8,
AZIN1, CANX, TBR1, SFMBT1, GTPBP1, KIF26A, ARID4A, SPICE1, ITM2C, BMAL1, BMP3, INPP5F, FOXP2, GSE1, ZFR, BCL2L1, MCL1, SDC1, CNTN2, ATRNL1, ETF1, FOXJ3, PTPN5, PPARGC1B, IGFBPL1,
VMA12, PSME3, ACVR2B, ILF3, DOCK3, CXCL14, FHDC1, MFN1, SOX6, FZD3, ARAP2, ANP32A, ZSWIM6, CTNND1, DCLK1, HMGN3, NUDT11, MAPK1, GNAI3, SMURF1, SMARCAD1, C21orf91, MOB1B, NPAS3, GNG2,
PPP1R21, CTBP1, RAB3GAP1, KCNJ2, MAML3, CPEB1, LSM12, ZMIZ1, SV2A, ZNF618, RORB, DIP2A, MARCHF3, DMRTA2, ANKH, PALS1, PDAP1, CFAP44, PSIP1, HNF4G, KPNA4, GLRA3, UBE2R2, SHB, NCOA3,
FAM76B, TVP23C, ASH1L, TMEM65, SATB1, DCAF11, PARP8, TM9SF3, LYRM7, TOP1, QTMAN, LRATD2, AFAP1, OTUD7B, LIN7C, COPS2, CSNK1A1, SHMT2, HSPB7, NOTCH2NLA, ERG28, UGDH, PNPLA4, CREB5, OTX1,
PRRC2C, NAB1, MID2, HELZ, VSIG10, TRAF7, PSMB2, MYNN, NOTCH2, GRAMD4, IFFO2, DDHD1, GID4, SF3B3, CNBP, RNF2, DTNA, DNAL1, NEK7, ZBTB33, RBMS1, ATXN7L1, PIGA, ATRN, TAFA5,
MTX3, FOXN3, ATAD2B, STX7, ELK1, LCORL, GDF6, DTX4, NOVA1, PGPEP1, SEZ6L, PKIA, ZBTB21, BNC2, PDE6B, LONRF2, ERLIN2, NAMPT, ATRX, SEC62, ZDHHC8, RIMS1, CUL3, SPRY4, KLHL6,
SLC24A2, MAPKBP1, C1orf21, NAA15, ZEB1, UNKL, RFT1, FECH, MTDH, SAMTOR, VEZF1, MTMR4, SKI, RAB22A, ALCAM, RASGRF1, NUS1, MAFG, FAM204A, PPP1CB, PHF21B, MAP3K2, PPP3CA, DPY19L3, ANTXR2,
WNT5A, SYNCRIP, HCFC2, CLTC, MED13L, HAPSTR1, NMT2, ZNF248, SECISBP2L, CPSF6, KDM5A, DUSP16, AMOTL2, FLI1, NDST1, LRAT, USP46, ENAH, MARCKS, TFEC, UBE2W, SLC12A2, STARD13, ZC3H12C, ZBED4,
STX11, TBC1D15, STRN, WNK3, ACVR1B, PRKCA, H3-3B, SELENON, STRBP, LRATD1, KMT2A, ARID2, BPNT2, TRAPPC10, ZNF148, DIP2B, PPARGC1A, TSHZ2, MLLT6, PLCXD3, MEX3A, RNF150, SLAIN2, GSK3B, VANGL2,
CCND1, KPNA1, NEBL, SMAD2, PRTG, LRRC15, ATP2B2, HDAC4, GJC1, PANK1, HLF, ADARB1, CNOT6L, E2F3, MACC1, MTCL3, SPRED1, SNX27, MBNL1, TMOD2, HIF1AN, SYNPO2, DNAJC18, ONECUT2, NAV2,
EIF1AX, KCTD10, ANKRD52, PLAG1

Gene set: hsa-miR-548z
Link: http://www.targetscan.org/cgi-bin/targetscan/vert_70/targetscan.cgi?mirg=hsa-miR-548z
